# Phosphatidylinositol signaling system

Organism: Gallus gallus
Source: miEAA, KEGG mature

microRNAs (2):
- gga-miR-23b-5p
- gga-miR-199-5p
